Organism: Mus musculus
Source: miEAA, miRTarBase mature

microRNAs (1):
- mmu-miR-124-3p

microRNA set: Itfg3
